GO term: CDP-diacylglycerol-glycerol-3-phosphate 3-phosphatidyltransferase activity
Species: Schizosaccharomyces pombe
Database: Gene Ontology annotations
Description: Catalysis of the reaction: sn-glycerol 3-phosphate + CDP-diacylglycerol = 3-(3-sn-phosphatidyl)-sn-glycerol 1-phosphate + CMP + H+.
Identifier: GO:0008444
Parent terms: is a CDP-alcohol phosphatidyltransferase activity
Aspect: molecular function
Evidence codes: EXP inferred from experiment; IBA biological aspect of ancestor; IDA direct assay; IEA electronic annotation

Genes annotated directly (1):
- pgs1 (CDP-diacylglycerol--glycerol-3-phosphate 3-phosphatidyltransferase): enables, EXP PMID:1324908; IDA PMID:9468529; IEA; IBA
